Disease: malignant hyperthermia
Species: Xenopus laevis
Database: Alliance of Genome Resources disease annotations
Description: A muscle tissue disease that is characterized by a drastic and uncontrolled increase in skeletal muscle oxidative metabolism, which overwhelms the body's capacity to supply oxygen, remove carbon dioxide, and regulate body temperature and that has material basis in heterozygous mutation in the ryanodine receptor gene (RYR1) on chromosome 19q13. Manifestations of malignant hyperthermia (MH) are precipitated by certain volatile anesthetics (i.e., halothane, isoflurane, sevoflurane, desflurane, enflurane), either alone or in conjunction with a depolarizing muscle relaxant (specifically, succinylcholine).
Identifier: DOID:8545
Synonyms: anesthesia hyperthermia; anesthesia related hyperthermia; anesthesia related hyperthermias; malignant hyperpyrexia; malignant hyperpyrexia due to anesthesia; malignant hyperpyrexias
Parent terms: is a autosomal dominant disease; is a muscle tissue disease; is a Postoperative Complications; is a Hyperthermia; is a Intraoperative Complications
Child terms with annotated genes: congenital myopathy 13 (2); contractures, pterygia, and spondylocarpotarsal fusion syndrome (5); King Denborough syndrome (2)
Evidence codes: IEA electronic annotation

Associated genes (6):
- cacng1.S (calcium channel, voltage-dependent, gamma subunit 1 S homeolog): implicated via orthology, IEA based on CACNG1 (Hsa)
- cacna1s.L (calcium channel, voltage-dependent, L type, alpha 1S subunit L homeolog): implicated via orthology, IEA based on CACNA1S (Hsa)
- cacna1s.S (calcium channel, voltage-dependent, L type, alpha 1S subunit S homeolog): implicated via orthology, IEA based on CACNA1S (Hsa)
- ryr1.L (ryanodine receptor 1 (skeletal) L homeolog): implicated via orthology, IEA based on RYR1 (Hsa)
- cacng1.L (calcium channel, voltage-dependent, gamma subunit 1 L homeolog): implicated via orthology, IEA based on CACNG1 (Hsa)
- ryr1.S (ryanodine receptor 1 (skeletal) S homeolog): implicated via orthology, IEA based on RYR1 (Hsa)

Further genes annotated to more specific terms (7):
- tpm2.L (tropomyosin 2 L homeolog)
- myh3.L (myosin, heavy chain 3, skeletal muscle, embryonic L homeolog)
- myh3.S (myosin, heavy chain 3, skeletal muscle, embryonic S homeolog)
- stac3.L (SH3 and cysteine rich domain 3 L homeolog)
- stac3.S (SH3 and cysteine rich domain 3 S homeolog)
- tpm2.S (tropomyosin 2 S homeolog)
- chrng.L (cholinergic receptor, nicotinic gamma L homeolog)
